Organism: Canis lupus familiaris
Source: Gene Ontology annotations
Aspect: cellular component
Evidence codes: IBA biological aspect of ancestor; IEA electronic annotation

Genes annotated directly (3):
- LSR (lipolysis stimulated lipoprotein receptor): is active in, IBA | located in, IEA
- SIPA1L3 (signal induced proliferation associated 1 like 3): located in, IEA
- ILDR1 (immunoglobulin like domain containing receptor 1): part of, IEA

GO term: tricellular tight junction
An specialized occluding junction where three epithelial cells meet. It is composed of a branching network of sealing strands that run perpendicularly to the bicellular tight junction at the point of contact between three epithelial cells in an epithelial sheet.
Identifier: GO:0061689
Parent terms: is a tight junction
